Organism: Mus musculus
Source: Enrichr library ChEA 2022
Set type: target genes near binding peaks of a transcription factor in ChIP experiments
Resource: https://maayanlab.cloud/chea3/

Genes (629):
Ablim2 Acer2 Ache Acp2 Acsbg2 Actn2 Acy1 Adam12 Adam17 Adam18 Adar Adcy9 Ado Adsl Aebp1 Aff3 Agap1 Agbl5 Ak5 Aknad1 Akt2 Aldh1a3 Ambp Ambra1 Amotl2
Amt Anapc7 Ankfy1 Ankrd28 Anks1b Ankzf1 Apold1 Aqp7 Arfgap2 Arhgap23 Arhgap31 Arl4a Asah2 Asb1 Ascl1 Asxl1 Atg7 Atoh7 Atp10a Atp6v1b2 Atp8a2 Atrnl1 B3galt2 Bambi Banp
Baz2b Bbc3 Bcas2 Bid Birc2 Blk Bnip1 Brdt C1d C1qtnf1 C1qtnf3 Cacna1e Cadm4 Camk1 Camta1 Capn7 Capns2 Cbx6 Ccdc117 Ccdc136 Ccdc47 Ccdc90b Ccnh Ccr5 Cdc42bpa
Cdc42bpb Cdc42ep4 Cdc42se2 Cdh11 Cdh13 Cdh20 Cdh5 Cdv3 Cep70 Cep76 Chchd5 Chmp7 Cks2 Clec3a Clspn Cmklr1 Cmtm8 Cnnm2 Cnot8 Cobl Coch Commd8 Coro1c Coro2b Cpne9
Cpt2 Crb2 Crhr2 Cript Crtam Cstf2t Ctbp1 Ctsk Cux1 Cxcr1 Cyb5b Dad1 Dazl Dbn1 Ddc Ddi2 Ddr1 Dgat1 Dgcr6 Dgcr8 Dhrs2 Dhx30 Dhx32 Dio2 Dleu7
Dlg1 Dlgap1 Dmrtb1 Dmwd Dnajb9 Dot1l Dpf3 Dvl1 Ebf1 Eef2k Eeig1 Efhb Egln3 Eif3a Eif3j1 Eif3m Eif4a2 Elavl1 Enc1 Enpp4 Ensa Epc1 Epcam Ephb2 Eppk1
Ercc4 Erg Eri1 Erich1 Exoc1 Ext1 Eya4 F10 Fam131b Fam181b Fam20c Fam43a Fam50b Fam53a Fam81a Fancc Fank1 Fasn Fbf1 Fbxl17 Fbxo41 Fez2 Fgf20 Fhad1 Fkbp11
Fnbp1 Fnbp1l Fndc3a Foxd3 Foxi1 Foxj2 Foxl1 Fras1 Frk Frmd6 Frzb Fyn Galnt11 Galntl5 Gata2 Gatm Gcsh Get4 Gins2 Gja8 Gjb5 Glis2 Glp2r Glul Gng13
Gnl2 Gnpda1 Golm1 Gp2 Gphn Gpr12 Gpr21 Gpr26 Grb7 Grik3 Grip1 Grtp1 Gse1 Gspt1 Gtpbp4 Gtsf1 Gulp1 Hbs1l Hdac4 Hdac5 Hes1 Hgsnat Hhatl Higd2a Hip1r
Hlcs Hmgn3 Hmgn5 Hnrnpd Hnrnpf Hsbp1 Hsf5 Icam2 Ifng Ifngr2 Ift56 Ift57 Ikzf4 Il15 Il17ra Il1b Il22ra1 Il31 Ilf3 Incenp Ing1 Inpp4b Inpp5j Ints8 Ipcef1
Irf2 Irs2 Irx3 Irx5 Irx6 Itgb3 Itsn1 Jak2 Jph2 Kank2 Kbtbd3 Kcng1 Kcnj12 Kcnk3 Kcns1 Kcnt2 Kdm3b Kif26b Klf10 Klf16 Klhl12 Klhl17 Klhl25 Klhl38 Krt7
L3mbtl2 Larp1b Dld Lhx8 Lifr Lin28a Lipc Lix1 Lman2l Lmnb1 Lmo1 Lmod3 Loxl2 Lpcat1 Lpin2 Lpl Lrig1 Lrp8 Lrrc17 Lrrc3b Lrrc9 Lsm3 Ly86 Lypd5 Lyrm1
Lzts1 Mad2l1 Maea Magi3 Mal Man2a1 Manf Map3k14 Mapk8 Mapre1 Ebf3 Mb Mctp2 Mex3b Mex3c Mfng Mfsd2b Mgat5b Mif4gd Mki67 Mlf1 Mllt1 Mmp2 Morc3 Mov10l1
Pfn2 Mphosph6 Mpl Mpo Mreg Mrpl40 Mrps10 Msi1 Msrb3 Mtch1 Mtch2 Mtnr1a Myl3 Mylip N4bp2l1 Nab1 Nat1 Nckap1l Ncoa3 Ncoa5 Ndufb9 Ndufv3 Neurl1b Nfkb1 Nfkb2
Ngf Nid2 Nit2 Nkx2-2 Nkx2-3 Nkx2-5 Nmt1 Nnat Nos1ap Notch1 Npdc1 Npy1r Nrbf2 Nrxn2 Nup54 Oas2 Oca2 Ola1 Onecut3 Osbpl9 Osgin1 Otp Palmd Panx1 Papss1
Pard6b Parm1 Parp10 Parvg Pbx1 Pcdhga12 Pcgf5 Pck1 Pcyt1a Pdcd2l Pde1b Pde4a Pde6g Peg10 Peli1 Pelp1 Pet117 Pex26 Pex5l Pgs1 Phactr1 Phf21a Pias4 Pik3cg Pitpnm2
Pkd2l1 Pklr Pkp2 Pld5 Plekhh1 Plekhj1 Plekhn1 Plk2 Pnma1 Poll Pom121 Pop1 Pphln1 Ppm1f Prcp Prdm14 Prkag2 Prkag3 Prkca Prkd1 Prodh Prokr1 Prpsap2 Prss38 Prtg
Psd3 Psmg3 Pten Ptpn13 Ptpn23 Ptprs Pttg1ip Puf60 Pyy Qrsl1 Rab11fip3 Rab11fip5 Rab28 Rab3il1 Raly Rasa3 Raver1 Rbm19 Rbm5 Reep1 Reg4 Ret Rgs3 Rhob Rims3
Ripk4 Rit1 Rnf112 Rnf144a Rnf150 Rnf157 Snurf Rnf44 Rnps1 Romo1 Ror1 Rph3a Rph3al Rplp1 Rps24 Rps29 Rps6ka4 Rrm1 Runx1 Rxra Sack1g Scarb1 Scpppq1 Scrt1 Sec14l4
Secisbp2l Sema3f Serinc3 Sertad2 Setd2 Setd5 Setd7 Aig1 Sf3b1 Sap130 Sh2d4a Sh3bgrl3 Sh3d19 Shc3 Shroom3 Siah3 Skap2 Slc12a5 Slc13a2 Slc24a2 Slc25a31 Slc35b1 Slc39a14 Slc4a1 Slc6a7
Slc7a8 Slc9a9 Slit2 Smad7 Smc1b Smpdl3b Smurf2 Smyd3 Smyd4 Snai1 Snapc2 Snapc4 Snx10 Snx9 Sox6 Sp140 Sp7 Spink4 Spire2 Sppl3 Sprr2b Sqle Srcin1 St8sia4 Stk31
Stra8 Suclg1 Susd5 Syf2 Syt17 Tab2 Taf1b Tax1bp3 Tbl1x Tbx21 Tbx4 Tbxa2r Tcof1 Tcp11 Tead1 Tgfbr1 Tgif1 Thap1 Thap6 Thoc1 Thsd7b Tiam1 Timeless Tle3 Tlk1
Tln1 Tlr5 Tmc3 Tmem117 Tmem123 Tmem161b Tmem203 Tmem223 Tmem40 Tmem44 Tmem65 Tmem70 Tmem81 Tmie Tmpo Tmprss4 Tnfsf10 Tnk1 Tnks Tns4 Top3b Traf1 Traf4 Trafd1 Trap1
Trh Trim24 Trim27 Trim29 Trip13 Trmt11 Trpc4ap Trpm7 Trpv1 Tsnax Tspyl4 Ttbk2 Ttc32 Ttc33 Ttc8 Ttll8 Tuba1c Tubg2 Ubash3b Ube2e2 Ube2v1 Ube4a Ubr5 Uck1 Uggt1
Umps Unc13d Uqcrh Usp28 Usp32 Vamp3 Vamp8 Vegfa Vgll4 Vim Vstm2b Vwf Wfdc11 Wscd2 Wwox Xkr9 Xrn1 Ypel2 Ywhaz Zbtb40 Zbtb8os Zc3h7a Zdhhc19 Zfand5 Zfhx3
Zfpm1 Znhit6 Zswim5 Zyg11a

Gene list: RUNX1 26923725 Chip-Seq HPCs Mouse
Study: PMID:26923725
